Organism: Homo sapiens
Source: DisGeNET, curated associations
Class: Mental or Behavioral Dysfunction

Associated genes (17):
- DAO (D-amino acid oxidase): score 0.33; PSYGENET; 1 papers
- DDC (dopa decarboxylase): score 0.33; PSYGENET; 2 papers
- GPRC5D (G protein-coupled receptor class C group 5 member D): score 0.32; PSYGENET; 2 papers
- ITGA9 (integrin subunit alpha 9): score 0.31; PSYGENET; 1 papers
- KCNQ2 (potassium voltage-gated channel subfamily Q member 2): score 0.31; PSYGENET; 1 papers
- FZD4 (frizzled class receptor 4): score 0.31; PSYGENET; 1 papers
- MAGI1 (membrane associated guanylate kinase, WW and PDZ domain containing 1): score 0.31; PSYGENET; 1 papers
- MAGI2 (membrane associated guanylate kinase, WW and PDZ domain containing 2): score 0.31; PSYGENET; 1 papers
- HMGXB4 (HMG-box containing 4): score 0.31; PSYGENET; 1 papers
- TOM1 (target of myb1 membrane trafficking protein): score 0.31; PSYGENET; 1 papers
- MLC1 (modulator of VRAC current 1): score 0.31; PSYGENET; 1 papers
- CUX2 (cut like homeobox 2): score 0.31; PSYGENET; 1 papers
- IMPACT (impact RWD domain protein): score 0.31; PSYGENET; 1 papers
- CDH17 (cadherin 17): score 0.30; PSYGENET; 1 papers
- PTPA (protein phosphatase 2 phosphatase activator): score 0.30; PSYGENET; 1 papers
- PRKCZ (protein kinase C zeta): score 0.30; PSYGENET; 1 papers
- PHETA1 (PH domain containing endocytic trafficking adaptor 1): score 0.30; PSYGENET; 1 papers

Disease: MAJOR AFFECTIVE DISORDER 2
UMLS: C1839839
